# Asparagine Synthetase Deficiency

Organism: Rattus norvegicus
Source: Rat Genome Database disease ontology annotations
Evidence codes: ISO sequence orthology

Genes annotated directly (2):
- Asns (asparagine synthetase (glutamine-hydrolyzing)): ISO from OMIM
- Ctla4 (cytotoxic T-lymphocyte-associated protein 4): ISO from ClinVar PMID:25741868

Identifier: DOID:9002524
Synonyms: ASNSD; ASNS Deficiency; ASNS-RELATED CONDITION; CONGENITAL MICROCEPHALY - SEVERE ENCEPHALOPATHY - PROGRESSIVE CEREBRAL ATROPHY SYNDROME
Parent terms: is a microcephaly; is a Metabolic Brain Diseases, Inborn; is a Psychomotor Disorders; is a amino acid metabolic disorder
